Transcription factor: ZNF195 (zinc finger protein 195)
Species: Homo sapiens
Database: ChEA3 tissue library, urinary
Content: genes co-expressed with the factor in samples of this tissue

Co-expressed genes (300):
COA1, RPAIN, ZNF708, SECISBP2, ZNF738, TMEM170A, ZNF286A, KATNBL1, CPSF2, ZNF207, CRLF3, ZNF714, DDX52, FZD3, ZNF121, ALG13, KNOP1, MCPH1, ZNF100, ICE2, ELP2, TEFM, DHX36, ANGEL2, ZNF587B,
NAA25, EIF4E, TEX10, LSM8, ZNF616, AQR, RP11-382A20.3, ZNHIT3, ZNF549, S100PBP, ZNF260, ZNF677, RBM28, ZNF397, ZNF253, DDX55, EXOSC8, DPH6, QTRT2, ZNF587, TRMT5, RCN2, ZC3H14, ATG12, WDR12,
NUP42, NUDCD2, NAA16, SRFBP1, POLG2, SRP19, THAP5, ABI2, NAA35, ZNF814, MAK, HDAC2, UTP23, KIN, SENP5, MTPAP, ZNF551, CEP57L1, ZNF254, G2E3, GPALPP1, MTRF1, RP11-762H8.2, RGS17, LINC02210,
SMU1, ZNF8, ZNF620, CTDSPL2, MAPKAPK5, MED17, FBXO22, MTAP, ZNF606, ORC2, ZRANB3, ZNF660, BMPR1A, NAPB, ATG14, ARL17B, N4BP2L2, NKTR, MIS18BP1, MTF2, ZNF567, TUBD1, CENATAC, DNAJC24, TTYH1,
MED28, ZNF3, ZFP14, G3BP1, ZNF33A, ZNF430, MATR3, MTX3, BPTF, ZNF431, RP11-437B10.1, CERS5, FAM204A, ZNF451, DCAF16, GPATCH2L, UTP6, SMC5, ZNF107, ZNF134, ZNF649, ZNF776, KLHL7, SUV39H2, ZNF570,
METTL2A, VCPKMT, NR2C1, USP8, NPAT, SENP6, NEU3, RBM41, ADAT2, C6orf163, SRSF10, TUBGCP5, ATF7IP, CEP95, PROX2, GK5, ZNF37BP, ZCCHC8, SRP72P2, NCBP3, SCO1, GNAI3, TRIM13, ZNF621, SCAI,
YIPF6, ZNF605, RBBP4, MPV17L, METTL16, SMYD4, ZNF329, ACVR2B, DDX18, CA14, PTPN2, ZNG1F, ZNF544, ZNF264, RUFY2, ZNF615, LRIG2, SRSF12, CEP97, NHLRC2, ZFP82, MLANA, ZNF681, ZNF268, RP11-578F21.1,
RP11-665C16.1, MYSM1, CENPK, ZNF326, ZNF675, HDIP1, ZNF557, UBN2, GTPBP10, TAS2R13, ESCO1, AP3M2, RP11-345J4.5, PLEKHA8, DMTF1, ZKSCAN5, KRR1, AVL9, ZNF26, ZNF234, ZNF589, HSD17B7, MTBP, QRSL1, SMG1,
ZNF320, OFD1, ZNF559, SRSF4, EXOG, CHORDC1, TRIM59, SCAF11, ZSCAN9, FLVCR1, RP11-526D8.11, NPIPB4, ATP6V0A2, TOR1AIP2, RP1-168P16.3, GNG3, POLR2J3, ZNG1A, ZNF92, CHEK2, ZNF84, PSMD10P1, TRDMT1, NUP43, RP11-420K10.1,
ZSCAN12, RRP15, ZNF514, RNF216P1, MBTD1, TUT4, RP4-814D15.1, TMEM41B, PTCD3, PAPOLG, C8orf44, ZNF506, RRP8, TRMT10B, GEN1, KCNRG, TMEM68, ZFP30, RP11-474L11.5, CEP43, ZNF93, BMS1P1, RP4-633I8.3, ZBED5, AC074141.3,
AC002543.2, CEP83, SPIN3, MGA, ZSCAN29, CEP57, ZNF562, PTBP2, SUDS3, LRRC49, OTUD3, ZNF721, RP11-1174L13.2, ZBTB43, MTMR9, ZNF546, ZNF138, NUP35, CCDC66, ZNF43, ZNF561, KIAA0753, UTP15, CCNJ, ZNF669,
THAP6, RP11-114M5.1, ETF1P2, MITD1, SINHCAF, EP400P1, RPL32P3, KIAA1586, NSRP1, ZNF619, AGO3, ZNF548, ARL14EP, PAPOLA, POGLUT1, CHEK1, GPRASP3, TMEM67, MRS2, RP11-420K14.6, C3orf62, SLC30A6, GTF2H2, ATCAY, TAS2R4
